Organism: Homo sapiens
Source: ChEA3 tissue library, prostate
Content: genes co-expressed with the factor in samples of this tissue

Co-expressed genes (300):
RPL7P54, RP11-760D2.10, RP5-967N21.2, RP11-68L18.2, RP1-300I2.3, LYPLA1P1, UGT2B29P, OR8A2P, KIR2DP1, PABPC1P5, OR10J1, RP11-496I2.8, PLA2G12AP2, RP11-814M22.2, RP11-388E23.4, OR4A16, EI24P2, OR5M8, ZKSCAN8P2, MTND1P31, RP11-448N11.3, EIF4EBP2P1, CHCHD2P4, BNIP3P31, OR9G4,
RP3-377O6.2, RP4-560B9.6, NOS2P2, OR5H15, RP11-359P18.7, OR5H14, MOB1AP1, CTHRC1P1, OR5BR1P, CFAP95, OR6D1P, RP11-97F8.1, RP11-719N22.1, HMGN1P16, OR5M10, AC018712.2, CYP2C44, RP11-72M10.5, PSMA6P3, RP11-483E23.9, RP11-286H14.2, OR9G3P, CLPTM1LP1, OR6C65, PDCL3P7,
KRT8P27, RP11-589F4.2, RP11-505K1.1, RP1-172I22.1, ZNF646P1, AC119403.1, AC114783.1, RP11-93K22.1, RP11-344A7.1, RP11-748L13.7, TAS2R7, RPL36P18, IFNWP15, RPS27P5, CTB-88F18.2, ELOCP30, RP11-392L5.2, HMGB3P12, RP11-232D9.2, OR2Z1, OR5M1, LL22NC03-123E1.5, IGBP1P3, PAXBP1P1, CTD-2267D19.7,
TPM3P3, RP11-377H23.1, RP5-1004I9.2, OR1D4, CDY22P, SLC25A3P1, RP11-107P7.1, RP11-342F21.1, RP11-313I2.7, SPAG11A, RPL30P5, CCDC34P1, OR2M5, RP11-318K12.1, AC010153.3, KB-1433G4.1, RP11-11N6.1, PHKBP1, OR2T12, RP11-122C5.2, CYB5AP4, RP11-1277H1.3, RP11-163I18.2, TAS1R2, CENPUP1,
RP11-440D17.6, RP11-787P24.2, TMSB10P2, RP11-463H24.1, FAM47C, KCNA1, KRT18P44, RP11-157B13.13, RP11-157B13.3, RTN3P1, ELOCP13, FAM106DP, THAP12P8, CTD-2521M24.10, RP11-481E4.1, OR4A1P, RP11-568J23.7, RP11-536C10.19, VPREB1, CTD-2299I21.1, RP11-512N21.1, UQCRHP4, KRT18P50, TUBB4BP1, AC008173.1,
MTND2P31, FLT1P1, DDX18P6, EDDM3DP, EIF4E1B, RP11-250H24.6, RP11-451H23.2, NEK4P2, SFPQP1, C2orf69P4, CNN2P7, KRT128P, OR5I1, SPATA31B1P, RP3-388M5.8, RP11-395M19.1, RP11-524L6.3, HMGB1P46, MTATP6P14, RP11-38O23.3, RP11-338L22.3, RP11-321E2.7, RP4-666O22.3, RPS12P21, GAPDHP41,
TRAJ33, RP11-296L22.7, RPEP2, RP11-121C6.4, OR52X1P, OR6M3P, TRAV34, DUTP8, CTD-2244C20.1, RP11-455J15.1, MTCO2P4, CARS1P2, AC080002.1, FAM166AP3, OR8I1P, MTND1P35, FDPSP6, RP11-552J9.12, RPS7P2, OR2J3, OR2N1P, RP11-572P18.2, RP11-521D12.4, ZNF886P, CFTRP1,
RPL23AP93, KIR3DL2, TRAV28, OR7E158P, TOMM22P6, TPST2P1, RP11-228G3.1, SCN10A, CNTNAP3P1, RPL35AP3, ATP5MC1P1, RP11-678G14.5, MS4A5, MTCYBP22, BUD31P2, NCAN, SLC9B1P4, CBX3P3, GTF2F2P2, IL17F, MRGPRX2, TUBB8P2, RP11-160N1.8, MRM3P1, AC008694.3,
AC096664.1, CTD-2036J7.1, IGHV7-34-1, RP11-678B3.1, ZNF72BP, CTC-507E2.2, RP11-1G11.2, KRT18P55, RP11-219H23.2, KRT8P20, DEFB103B, RP11-736K12.1, RP11-856M7.7, POLR3GP2, OR56A3, AC013269.5, RP5-901A4.5, RANP7, RP11-707M1.1, SRRM1P2, C10orf105, E2F3P1, FABP5P1, SNX18P27, RP11-564C24.1,
HCFC2P1, PABPC1P2, RP11-101E5.7, ERVW-2, RP11-762B21.5, ISCUP1, CICP24, ELK1P1, LL22NC03-88E1.18, STRA8, CTC-422A18.2, VN1R35P, OR10AA1P, RP11-9L18.2, AC005777.3, RP11-228O6.2, RP13-492C18.1, CTD-2269E23.4, CTB-152G17.4, IGHV3-65, OR11I1P, OR4G2P, METTL24, RP11-331H2.4, CYCSP49,
RP11-1348G14.6, KRTAP13-3, CTA-326K9.1, RP11-90K18.1, RP11-747H12.1, DEFB107B, MTCYBP10, MMP27, NUTM2F, SLC17A6, RP11-156F23.2, RPL12P36, OR10Q2P, JKAMPP1, SALL1P1, RP11-255E6.5, MATN4, DEFB107A, RPL35AP30, SETSIP, RP11-339A11.1, UBE2U, TAS2R60, AC104698.2, OR6C5P,
CTD-3145H4.1, AC006499.7, DUX4L28, TRAV8-4, RP11-588H23.5, TAS2R9, MTCO3P1, DPPA3, GABRG2, OR5D17P, AC139712.2, COL6A5, CEACAMP5, VN1R76P, ABHD17AP9, AC091304.1, CTD-2031P19.4, RPL41P5, OR2H1, RP11-1267H10.2, HNF4GP1, GALNTL5, RP11-383B24.3, KRTAP10-5, OR7E35P

Transcription factor: NEUROG3 (neurogenin 3)
